Drug targets in DrugBank (Homo sapiens), target genes, then the drug

F2, F10: Antithrombin Alfa
F2: Argatroban
F2: Atecegatran metoxil
F2, PIN1, YARS1: Beta-(2-Naphthyl)-Alanine
F2: Bivalirudin
F2, PLAU, PRSS1: CRA_8696
F2, F8, F11, F7, LRP1, GGCX, F10: Coagulation Factor IX (Recombinant)
F2, F8, F11, F7, LRP1, GGCX, F10: Coagulation Factor IX Human
F2, KLKB1, C1S, F12, F11, PLAT, C1R: Conestat alfa
F2: D-leucyl-N-(3-chlorobenzyl)-L-prolinamide
F2: D-leucyl-N-(4-carbamimidoylbenzyl)-L-prolinamide
F2: D-phenylalanyl-N-(3-chlorobenzyl)-L-prolinamide
F2: D-phenylalanyl-N-(3-fluorobenzyl)-L-prolinamide
F2: D-phenylalanyl-N-(3-methylbenzyl)-L-prolinamide
F2: D-phenylalanyl-N-benzyl-L-prolinamide
F2: D-phenylalanyl-N-{4-[amino(iminio)methyl]benzyl}-L-prolinamide
F2: Dabigatran
F2: Dabigatran etexilate
F2, F10: EP-217609
F2, SERPINC1, F10: Enoxaparin
F2: Flovagatran
F2, F10: GW-813893
F2, KLKB1, PLG: Gabexate
F2, PRSS1: Hemi-Babim
F2, KLKB1, C1S, F12, F11, PLAT, C1R: Human C1-esterase inhibitor
F2, F9, PROC, F7, PROS1, GGCX, F10: Kappadione
F2: Lepirudin
F2: Lysophosphotidylserine
F2, PRSS1, PLG, F10: Melagatran
F2: N-(3-chlorobenzyl)-1-(4-methylpentanoyl)-L-prolinamide
F2: N-(4-carbamimidoylbenzyl)-1-(3-phenylpropanoyl)-L-prolinamide
F2: N-(4-carbamimidoylbenzyl)-1-(4-methylpentanoyl)-L-prolinamide
F2: N-(5-CHLORO-BENZO[B]THIOPHEN-3-YLMETHYL)-2-[6-CHLORO-OXO-3-(2-PYRIDIN-2-YL-ETHYLAMINO)-2H-PYRAZIN-1-YL]-ACETAMIDE
F2: N-ALLYL-5-AMIDINOAMINOOXY-PROPYLOXY-3-CHLORO-N-CYCLOPENTYLBENZAMIDE
F2: N-ETHYL-N-ISOPROPYL-3-METHYL-5-{[(2S)-2-(PYRIDIN-4-YLAMINO)PROPYL]OXY}BENZAMIDE
F2: N-Methylphenylalanyl-N-[(trans-4-aminocyclohexyl)methyl]-L-prolinamide
F2: N-[(2R,3S)-3-AMINO-2-HYDROXY-4-PHENYLBUTYL]-4-METHOXY-2,3,6-TRIMETHYLBENZENESULFONAMIDE
F2: N-[(2R,3S)-3-AMINO-2-HYDROXY-4-PHENYLBUTYL]NAPHTHALENE-2-SULFONAMIDE
F2: N-[2-(carbamimidamidooxy)ethyl]-2-{6-cyano-3-[(2,2-difluoro-2-pyridin-2-ylethyl)amino]-2-fluorophenyl}acetamide
F2: N-[2-({[amino(imino)methyl]amino}oxy)ethyl]-2-{6-chloro-3-[(2,2-difluoro-2-phenylethyl)amino]-2-fluorophenyl}acetamide
